# fundus albipunctatus

Organism: Mus musculus
Source: Alliance of Genome Resources disease annotations
Evidence codes: IEA electronic annotation; TAS traceable author statement

A fundus dystrophy that is characterized by discrete uniform white dots over the entire fundus with greatest density in the midperiphery and no macular involvement.

Associated genes (5):
- Rdh5 (retinol dehydrogenase 5): implicated via orthology, IEA based on RDH5 (Hsa)
- Prph2 (peripherin 2): implicated via orthology, IEA based on PRPH2 (Hsa)
- Mfrp (membrane frizzled-related protein): implicated, TAS (Mfrp<rd6-2J>); TAS (Mfrp<rd6>) PMID:10967077
- Rho (rhodopsin): implicated via orthology, IEA based on RHO (Hsa)
- Rlbp1 (retinaldehyde binding protein 1): implicated via orthology, IEA based on RLBP1 (Hsa), rlbp1a (Dre)

Identifier: DOID:11105
Synonyms: pigmentary retinal dystrophy; RDH5-RELATED DISORDERS
Parent terms: is a retinal disease; is a fundus dystrophy
